Organism: Bos taurus
Source: Gene Ontology annotations
Aspect: molecular function
Evidence codes: IEA electronic annotation

Genes annotated directly: enables, IEA (6):
RPS15, CD83, RPL23, FBXO5, LIMK1, RPL37

GO term: ubiquitin ligase inhibitor activity
Binds to and stops, prevents or reduces the activity of a ubiquitin ligase.
Identifier: GO:1990948
Parent terms: is a ubiquitin-protein transferase inhibitor activity
